protein serine/threonine phosphatase inhibitor activity
Candida albicans SC5314, Gene Ontology annotations

Binds to and stops, prevents or reduces the activity of a serine/threonine protein phosphatase, an enzyme that catalyzes the reaction: protein serine/threonine phosphate + H2O = protein serine/threonine + phosphate.

Identifier: GO:0004865
Parent terms: is a protein phosphatase inhibitor activity
Aspect: molecular function
Evidence codes: IBA biological aspect of ancestor; IEA electronic annotation

Genes annotated directly (3):
- CAALFM_C114350WA (type 1 protein phosphatase-activating protein YPI1): enables, IEA; IBA
- SDS24 (Sds24p): enables, IBA
- CAALFM_C114190CA (type 1 protein phosphatase-activating protein): enables, IBA
